PLK1S1
Homo sapiens, miEAA, NPInter mature

microRNAs (14):
hsa-miR-106a-3p hsa-miR-106b-3p hsa-miR-1208 hsa-miR-1229-3p hsa-miR-134-5p hsa-miR-3118 hsa-miR-532-3p hsa-miR-582-3p hsa-miR-587 hsa-miR-592 hsa-miR-597-5p hsa-miR-603 hsa-miR-892a hsa-miR-892b
